GO term: L-aminoadipate-semialdehyde dehydrogenase [NAD(P)+] activity
Species: Bos taurus
Database: Gene Ontology annotations
Description: Catalysis of the reaction: (S)-2-amino-6-oxohexanoate + NAD(P)+ + H2O = L-2-aminoadipate + NAD(P)H + 2 H+.
Identifier: GO:0004043
Synonyms: L-aminoadipate-semialdehyde dehydrogenase activity
Parent terms: is a aldehyde dehydrogenase [NAD(P)+] activity
Aspect: molecular function
Evidence codes: IEA electronic annotation; ISS sequence or structural similarity

Genes annotated directly (1):
- ALDH7A1 (aldehyde dehydrogenase 7 family member A1): enables, IEA; ISS
